absent tail fin
Xenopus laevis, Xenbase phenotype annotations

Absence of tail fin.

Identifier: XPO:0125005
Synonyms: missing tail fin

Genes whose perturbation gives this phenotype (2):
- htra1.L (htra serine peptidase 1 L homeolog): mRNA injection PMID:38634469
- htra1.S (htra serine peptidase 1 S homeolog): mRNA injection PMID:38634469
